# subcutaneous edema

Organism: Mus musculus
Source: Mouse Genome Informatics, Mammalian Phenotype annotations of single-gene genotypes

accumulation of watery or serous fluid in the subcutaneous region below the skin

Genes whose perturbation gives this phenotype (47):
- Psph (phosphoserine phosphatase): Psph<tm1a(EUCOMM)Hmgu>/Psph<tm1a(EUCOMM)Hmgu> PMID:29539633
- Prmt7 (protein arginine N-methyltransferase 7): Prmt7<tm1a(EUCOMM)Wtsi>/Prmt7<tm1a(EUCOMM)Wtsi>
- Kifbp (kinesin family binding protein): Kifbp<tm1a(KOMP)Wtsi>/Kifbp<tm1a(KOMP)Wtsi>
- Rpgrip1l (Rpgrip1-like): Rpgrip1l<tm1a(EUCOMM)Wtsi>/Rpgrip1l<tm1a(EUCOMM)Wtsi>
- B9d2 (B9 protein domain 2): B9d2<tm1a(EUCOMM)Wtsi>/B9d2<tm1a(EUCOMM)Wtsi>
- Atg16l1 (autophagy related 16 like 1): Atg16l1<tm1a(EUCOMM)Wtsi>/Atg16l1<tm1a(EUCOMM)Wtsi>
- Sh3pxd2a (SH3 and PX domains 2A): Sh3pxd2a<tm1b(EUCOMM)Wtsi>/Sh3pxd2a<tm1b(EUCOMM)Wtsi>
- Arhgap31 (Rho GTPase activating protein 31): Arhgap31<tm1.2Itl>/Arhgap31<tm1.2Itl> PMID:27270835
- Casz1 (castor zinc finger 1): Casz1<Gt(CJ0565)Wtsi>/Casz1<Gt(CJ0565)Wtsi> PMID:25190801
- Mybphl (myosin binding protein H-like): Mybphl<tm1b(KOMP)Wtsi>/Mybphl<tm1b(KOMP)Wtsi>
- Pdzk1 (PDZ domain containing 1): Pdzk1<tm2b(EUCOMM)Wtsi>/Pdzk1<tm2b(EUCOMM)Wtsi>
- Crim1 (cysteine rich transmembrane BMP regulator 1): Crim1<em1(IMPC)Wtsi>/Crim1<em1(IMPC)Wtsi>
- Morc2a (microrchidia 2A): Morc2a<em1(IMPC)Wtsi>/Morc2a<em1(IMPC)Wtsi>
- Ehbp1l1 (EH domain binding protein 1-like 1): Ehbp1l1<tm1a(EUCOMM)Wtsi>/Ehbp1l1<tm1a(EUCOMM)Wtsi>
- Npat (nuclear protein in the AT region): Npat<tm1b(EUCOMM)Wtsi>/Npat<tm1b(EUCOMM)Wtsi>
- Slc13a4 (solute carrier family 13 (sodium/sulfate symporters), member 4): Slc13a4<tm1a(EUCOMM)Wtsi>/Slc13a4<tm1a(EUCOMM)Wtsi> PMID:26292834
- Smg9 (SMG9 nonsense mediated mRNA decay factor): Smg9<tm1b(EUCOMM)Wtsi>/Smg9<tm1b(EUCOMM)Wtsi>
- Tent5c (terminal nucleotidyltransferase 5C): Tent5c<tm1b(KOMP)Wtsi>/Tent5c<tm1b(KOMP)Wtsi>
- Nsun2 (NOL1/NOP2/Sun domain family member 2): Nsun2<tm1a(EUCOMM)Wtsi>/Nsun2<tm1a(EUCOMM)Wtsi>
- Polb (polymerase (DNA directed), beta): Polb<tm1a(KOMP)Wtsi>/Polb<tm1a(KOMP)Wtsi>
- Slc20a2 (solute carrier family 20, member 2): Slc20a2<tm1a(EUCOMM)Wtsi>/Slc20a2<tm1a(EUCOMM)Wtsi>
- Myo9a (myosin IXa): Myo9a<tm1b(EUCOMM)Wtsi>/Myo9a<tm1b(EUCOMM)Wtsi>
- Atp11a (ATPase, class VI, type 11A): Atp11a<tm1a(KOMP)Wtsi>/Atp11a<tm1a(KOMP)Wtsi>
- Hmgxb3 (HMG box domain containing 3): Hmgxb3<tm1a(EUCOMM)Wtsi>/Hmgxb3<tm1a(EUCOMM)Wtsi>
- Cirsr (corepressor of RBPJ and splicing regulator): Cir1<tm3a(KOMP)Wtsi>/Cir1<tm3a(KOMP)Wtsi>
- Pcbp2 (poly(rC) binding protein 2): Pcbp2<tm1.2Salr>/Pcbp2<tm1.2Salr> PMID:26527618
- Adamts3 (ADAM metallopeptidase with thrombospondin type 1 motif 3): Adamts3<tm1b(KOMP)Wtsi>/Adamts3<tm1b(KOMP)Wtsi>
- Gm5544 (predicted gene 5544): Gm5544<tm1a(KOMP)Wtsi>/Gm5544<tm1a(KOMP)Wtsi>
- Arid2 (AT-rich interaction domain 2): Arid2<tm1a(EUCOMM)Wtsi>/Arid2<tm1a(EUCOMM)Wtsi> PMID:25299188
- Trim45 (tripartite motif-containing 45): Trim45<tm1a(KOMP)Wtsi>/Trim45<tm1a(KOMP)Wtsi>
- Col4a2 (collagen, type IV, alpha 2): Col4a2<em1(IMPC)Wtsi>/Col4a2<em1(IMPC)Wtsi>
- Baiap2 (brain-specific angiogenesis inhibitor 1-associated protein 2): Baiap2<Gt(XG757)Byg>/Baiap2<Gt(XG757)Byg> PMID:28067313
- Ltap1 (lipid transport auxiliary protein 1): 4933434E20Rik<tm1a(EUCOMM)Wtsi>/4933434E20Rik<tm1a(EUCOMM)Wtsi>
- Brd2 (bromodomain containing 2): Brd2<em1(IMPC)Wtsi>/Brd2<em1(IMPC)Wtsi>
- Actn4 (actinin alpha 4): Actn4<tm1a(EUCOMM)Wtsi>/Actn4<tm1a(EUCOMM)Wtsi>
- Pbx1 (pre B cell leukemia homeobox 1): Pbx1<em1Dunw>/Pbx1<em1Dunw> PMID:31625560
- Tulp4 (TUB like protein 4): Tulp4<tm1a(KOMP)Wtsi>/Tulp4<+> PMID:38115643
- Traf6 (TNF receptor-associated factor 6): Traf6<tm2a(EUCOMM)Wtsi>/Traf6<tm2a(EUCOMM)Wtsi>
- Coro1c (coronin, actin binding protein 1C): Coro1c<tm1a(KOMP)Wtsi>/Coro1c<tm1a(KOMP)Wtsi>
- Chtop (chromatin target of PRMT1): Chtop<tm1a(EUCOMM)Wtsi>/Chtop<tm1a(EUCOMM)Wtsi>
- Setd5 (SET domain containing 5): Setd5<tm1a(EUCOMM)Wtsi>/Setd5<+>
- Xpnpep1 (X-prolyl aminopeptidase (aminopeptidase P) 1, soluble): Xpnpep1<tm1a(KOMP)Wtsi>/Xpnpep1<tm1a(KOMP)Wtsi>
- Unk (unkempt family zinc finger): Unk<tm1a(KOMP)Wtsi>/Unk<tm1a(KOMP)Wtsi>
- H13 (histocompatibility 13): H13<tm1b(KOMP)Wtsi>/H13<tm1b(KOMP)Wtsi>
- Ssr2 (signal sequence receptor, beta): Ssr2<tm1b(EUCOMM)Wtsi>/Ssr2<tm1b(EUCOMM)Wtsi>
- Cfap53 (cilia and flagella associated protein 53): Cfap53<em1(IMPC)Wtsi>/Cfap53<em1(IMPC)Wtsi>
- Cyfip2 (cytoplasmic FMR1 interacting protein 2): Cyfip2<tm1a(EUCOMM)Wtsi>/Cyfip2<tm1a(EUCOMM)Wtsi>

Identifier: MP:0013848
Synonyms: subcutaneous oedema
Parent terms: is a edema; is a abnormal hypodermis morphology
